hsa-miR-1244
Homo sapiens, Harmonizome dataset TargetScan Predicted Nonconserved microRNA Targets

microRNA 1244-1. microRNAs (miRNAs) are short (20-24 nt) non-coding RNAs that are involved in post-transcriptional regulation of gene expression in multicellular organisms by affecting both the stability and translation of mRNAs. miRNAs are transcribed by RNA polymerase II as part of capped and polyadenylated primary transcripts (pri-miRNAs) that can be either protein-coding or non-coding. The primary transcript is cleaved by the Drosha ribonuclease III enzyme to produce an approximately 70-nt stem-loop precursor miRNA (pre-miRNA), which is further cleaved by the cytoplasmic Dicer ribonuclease to generate the mature miRNA and antisense miRNA star (miRNA*) products. The mature miRNA is incorporated into a RNA-induced silencing complex (RISC), which recognizes target mRNAs through imperfect base pairing with the miRNA and most commonly results in translational inhibition or destabilization of the target mRNA. The RefSeq represents the predicted microRNA stem-loop. [provided by RefSeq, Sep 2009] (NCBI Entrez Gene Database, 100302285)

Link: http://www.targetscan.org/cgi-bin/targetscan/vert_70/targetscan.cgi?mirg=hsa-miR-1244
Set type: microRNA
Association: target gene-microRNA associations predicted using nonconserved miRNA seed sequences
Measurement: association by computational motif search

Genes (246):
MAPK4, PTPN22, CALB1, NIPSNAP3A, ZSCAN32, ATP5MC3, CD28, EMC7, ALDH8A1, ZNF676, EML1, VN1R1, ADGRL4, TSPAN14, RNF170, NCOR1, GALNT13, CLCN3, ABHD3, RTKN2, ZNF85, STYK1, TMPRSS11E, LAMTOR5, ITM2A,
DAPK1, RBM46, MXD1, ATP4B, LNX1, ALG14, TRIM9, PPP1R9A, PPEF1, TUT7, TMEM183A, TMEM183BP, SLC30A9, SRP14, RPL13, ZNF682, TFB1M, HECTD2, TBX22, SLC38A2, FSCN3, PABIR1, ZNF180, ZNF615, BACE1,
YIPF4, TRIM50, HSD17B6, NLRC3, ARFGEF3, CYP7B1, KCTD16, CSPP1, SYTL2, EPPIN-WFDC6, CCNE2, ASH2L, STAT3, FLT4, HINT3, TANC1, LIN28B, ABRA, ZFR, FAABTP, NWD2, PLAGL1, MAEL, TMEM184C, CYRIA,
F8, DENND1B, C9, SATL1, GDPD4, ZNF225, DCK, DDX60, CDC34, MAIP1, UBE4A, NCR3LG1, PI4K2B, LYRM2, NOS3, PCDH11X, PTCD3, ST8SIA4, DISC1, GLRA2, WDR7, SACK1D, RAB11FIP1, MME, AGGF1,
SCN7A, ANXA3, SAT1, PKP2, IGFBP1, NDUFAF4, APRG1, HBB, RP1, B3GNT2, ATXN3L, PRELID3B, USP8, CCDC146, NUP54, NUMBL, ZFAND1, AGPAT3, ZFP37, C12orf60, PRLHR, VBP1, FBXO25, MS4A12, CHUK,
SERPINC1, PLB1, CFHR3, GPR37, TYW1B, CDK1, ZSCAN30, EFCAB3, ZNF81, SH3GLB1, RBAK, LSM12, MGAM, HMGXB4, SERTM1, GARS1, ZNF248, MSANTD3-TMEFF1, SCN2A, COG7, JRKL, CFAP300, CRBN, PTPRN, UQCRB,
RNF115, TMEFF1, RDH11, PMAIP1, EIF1AX, RTP1, TAFA1, MSH4, ABCD2, HHAT, MRPS14, ARPP19, DCLK1, GASK1B, KMT5B, TPPP, KHDRBS3, RTN4IP1, KCNIP4, SLC30A5, SLC16A9, ZNF229, ZBED10P, DBR1, AMZ2,
GLRA3, TYW1, VSIG1, FKBP9, TMEM38B, CREBBP, GLT8D2, RGS21, ZDHHC3, OGFRL1, MAGT1, MINDY3, PLAA, USP44, POLE3, USP12, FGFBP2, ARHGAP21, SCN1A, SEC23A, ZFYVE26, GCSH, GPR160, INHBC, MLLT10,
PAIP2B, MARCHF7, YES1, KLLN, BTNL3, DSCC1, USP6NL, RPL27A, KLHL7, ELMOD2, AASDHPPT, CRIPTO, MOG, HVCN1, MYOZ2, CBFB, FMR1, RAD52, CTSO, FDX1, JADE3, ATP8A1, SLC4A5, ZNF322P1, EIF2A,
PTBP3, TMEM220, TLE1, ABITRAM, DMD, ZNF850, AMN1, EEF1E1, PLIN1, ZC3HAV1L, DPY19L4, GPR137C, MPHOSPH6, LRIT3, TNIK, USH2A, AGTR1, UQCC6, SYNPO2, PDE6B, SNRNP27
